Kinase: CAMKK1/Camkk1
Species: Rattus norvegicus
Database: PTMsigDB
Category: kinase substrate sites curated by PhosphoSitePlus

Substrates and sites (4):
- Camk1 (calcium/calmodulin-dependent protein kinase I): T177
- Camk4 (calcium/calmodulin-dependent protein kinase IV): T196; T200
- Camkk1 (calcium/calmodulin-dependent protein kinase kinase 1): S24
- Prkaa1 (protein kinase AMP-activated catalytic subunit alpha 1): T183
